# Medullary cystic kidney disease

Organism: Homo sapiens
Source: Enrichr library Rare Diseases AutoRIF Gene Lists
Set type: genes associated with a disease
Resource: https://amp.pharm.mssm.edu/geneshot/

Genes (147):
- ABR (ABR activator of RhoGEF and GTPase)
- ACE (angiotensin I converting enzyme)
- ALK (ALK receptor tyrosine kinase)
- ANKH (ANKH inorganic pyrophosphate transport regulator)
- ANKS6 (ankyrin repeat and sterile alpha motif domain containing 6)
- APOE (apolipoprotein E)
- AQP1 (aquaporin 1 (Colton blood group))
- AQP11 (aquaporin 11)
- AQP2 (aquaporin 2)
- AQP3 (aquaporin 3 (Gill blood group))
- AQP4 (aquaporin 4)
- AQP7 (aquaporin 7)
- AQP8 (aquaporin 8)
- ASL (argininosuccinate lyase)
- ATP6V0A4 (ATPase H+ transporting V0 subunit a4)
- ATP6V1B1 (ATPase H+ transporting V1 subunit B1)
- AVP (arginine vasopressin)
- BAP1 (BRCA1 associated deubiquitinase 1)
- BAX (BCL2 associated X, apoptosis regulator)
- BICC1 (BicC family RNA binding protein 1)
- BMP2 (bone morphogenetic protein 2)
- BMPR1A (bone morphogenetic protein receptor type 1A)
- BOLL (boule RNA binding protein)
- C2 (complement C2)
- C3 (complement C3)
- CA2 (carbonic anhydrase 2)
- CAST (calpastatin)
- CCT3 (chaperonin containing TCP1 subunit 3)
- CDKN1B (cyclin dependent kinase inhibitor 1B)
- CEL (carboxyl ester lipase)
- CFTR (CF transmembrane conductance regulator)
- CGN (cingulin)
- CLPB (ClpB family mitochondrial disaggregase)
- CST3 (cystatin C)
- CTNNB1 (catenin beta 1)
- CTNS (cystinosin, lysosomal cystine transporter)
- CUX1 (cut like homeobox 1)
- CYS1 (cystin 1)
- DCT (dopachrome tautomerase)
- DICER1 (dicer 1, ribonuclease III)
- DPT (dermatopontin)
- EGF (epidermal growth factor)
- EGFR (epidermal growth factor receptor)
- EGR1 (early growth response 1)
- EPO (erythropoietin)
- ERBB2 (erb-b2 receptor tyrosine kinase 2)
- ESPN (espin)
- F2 (coagulation factor II, thrombin)
- F3 (coagulation factor III, tissue factor)
- FAU (FAU ubiquitin like and ribosomal protein S30 fusion)
- FGF7 (fibroblast growth factor 7)
- FLCN (folliculin)
- GAL (galanin and GMAP prepropeptide)
- GAST (gastrin)
- GDA (guanine deaminase)
- GDNF (glial cell derived neurotrophic factor)
- GFRA1 (GDNF family receptor alpha 1)
- GLA (galactosidase alpha)
- GLIS3 (GLIS family zinc finger 3)
- GPI (glucose-6-phosphate isomerase)
- HGF (hepatocyte growth factor)
- HIF1A (hypoxia inducible factor 1 subunit alpha)
- HK2 (hexokinase 2)
- HNF1A (HNF1 homeobox A)
- HNF1B (HNF1 homeobox B)
- HOXB7 (homeobox B7)
- HP (haptoglobin)
- HPRT1 (hypoxanthine phosphoribosyltransferase 1)
- IL1B (interleukin 1 beta)
- INVS (inversin)
- IRAK1 (interleukin 1 receptor associated kinase 1)
- IRAK2 (interleukin 1 receptor associated kinase 2)
- KCNJ1 (potassium inwardly rectifying channel subfamily J member 1)
- KIF3A (kinesin family member 3A)
- KIT (KIT proto-oncogene, receptor tyrosine kinase)
- KLF12 (KLF transcription factor 12)
- KY (kyphoscoliosis peptidase)
- LAT (linker for activation of T cells)
- LCN2 (lipocalin 2)
- LGALS3 (galectin 3)
- MAL (mal, T cell differentiation protein (MAL blood group))
- MARCO (macrophage receptor with collagenous structure)
- MIA (MIA SH3 domain containing)
- MPO (myeloperoxidase)
- MTOR (mechanistic target of rapamycin kinase)
- MUC1 (mucin 1, cell surface associated)
- MYC (MYC proto-oncogene, bHLH transcription factor)
- NDRG1 (N-myc downstream regulated 1)
- NEK8 (NIMA related kinase 8)
- NFKBIA (NFKB inhibitor alpha)
- NODAL (nodal growth differentiation factor)
- NPHP1 (nephrocystin 1)
- NPHP3 (nephrocystin 3)
- NPHP4 (nephrocystin 4)
- NPR1 (natriuretic peptide receptor 1)
- OFD1 (OFD1 centriole and centriolar satellite protein)
- OSM (oncostatin M)
- PAM (peptidylglycine alpha-amidating monooxygenase)
- PARP1 (poly(ADP-ribose) polymerase 1)
- PAX2 (paired box 2)
- PBRM1 (polybromo 1)
- PCNA (proliferating cell nuclear antigen)
- PIGA (phosphatidylinositol glycan anchor biosynthesis class A)
- PIGR (polymeric immunoglobulin receptor)
- PKD1 (polycystin 1, transient receptor potential channel interacting)
- PKD2 (polycystin 2, transient receptor potential cation channel)
- PKD2L1 (polycystin 2 like 1, transient receptor potential cation channel)
- PKHD1 (PKHD1 ciliary IPT domain containing fibrocystin/polyductin)
- POLE (DNA polymerase epsilon, catalytic subunit)
- POMC (proopiomelanocortin)
- PRCC (proline rich mitotic checkpoint control factor)
- PTGS2 (prostaglandin-endoperoxide synthase 2)
- PTH (parathyroid hormone)
- RCC1 (regulator of chromosome condensation 1)
- RELA (RELA proto-oncogene, NF-kB subunit)
- REN (renin)
- RET (ret proto-oncogene)
- RHAG (Rh associated glycoprotein)
- RHBG (Rh family B glycoprotein)
- RHCG (Rh family C glycoprotein)
- RHO (rhodopsin)
- RUNX2 (RUNX family transcription factor 2)
- S100A8 (S100 calcium binding protein A8)
- SCAMP3 (secretory carrier membrane protein 3)
- SERAC1 (serine active site containing 1)
- SIRPA (signal regulatory protein alpha)
- SKI (SKI proto-oncogene)
- SMAD1 (SMAD family member 1)
- SMAD4 (SMAD family member 4)
- SPARC (secreted protein acidic and cysteine rich)
- SRC (SRC proto-oncogene, non-receptor tyrosine kinase)
- SRF (serum response factor)
- SRI (sorcin)
- SRM (spermidine synthase)
- TCF4 (transcription factor 4)
- TCF7L2 (transcription factor 7 like 2)
- TFE3 (transcription factor binding to IGHM enhancer 3)
- TG (thyroglobulin)
- TJP1 (tight junction protein 1)
- TNF (tumor necrosis factor)
- TNR (tenascin R)
- TRPV5 (transient receptor potential cation channel subfamily V member 5)
- TSC2 (TSC complex subunit 2)
- TYR (tyrosinase)
- UMOD (uromodulin)
- VHL (von Hippel-Lindau tumor suppressor)
- VWF (von Willebrand factor)
